Compound: SUMATRIPTAN
Species: Homo sapiens
Database: DGIdb

Targets (19):
- AQP4 (aquaporin 4): DTC
- HTR1A (5-hydroxytryptamine receptor 1A): agonist; GuideToPharmacology, TdgClinicalTrial
- HTR2B (5-hydroxytryptamine receptor 2B): TEND
- HTR2A (5-hydroxytryptamine receptor 2A): PharmGKB
- GNB3 (G protein subunit beta 3): PharmGKB
- COMT (catechol-O-methyltransferase): PharmGKB
- HTR1D (5-hydroxytryptamine receptor 1D): agonist; ChEMBL, GuideToPharmacology, TEND, TTD, TdgClinicalTrial
- HTR5A (5-hydroxytryptamine receptor 5A): agonist; GuideToPharmacology
- OPRM1 (opioid receptor mu 1): PharmGKB
- HTR1B (5-hydroxytryptamine receptor 1B): agonist; ChEMBL, GuideToPharmacology, TEND, TdgClinicalTrial
- HTR1F (5-hydroxytryptamine receptor 1F): agonist; GuideToPharmacology, TEND, TdgClinicalTrial
- HTR1E (5-hydroxytryptamine receptor 1E): agonist; GuideToPharmacology
- HTR6 (5-hydroxytryptamine receptor 6): inhibitor; GuideToPharmacology
- GCG (glucagon): NCI
- SLC22A1 (solute carrier family 22 member 1): PharmGKB
- BDNF (brain derived neurotrophic factor): PharmGKB
- DBH (dopamine beta-hydroxylase): PharmGKB
- DRD2 (dopamine receptor D2): PharmGKB
- HTR7 (5-hydroxytryptamine receptor 7): inhibitor; GuideToPharmacology
